Organism: Mus musculus
Source: miEAA, GO Annotations indirect mature

microRNAs (2):
- mmu-miR-129-5p
- mmu-miR-136-5p

microRNA set: cellular response to diamide (GO:0072738)
